LGALS8 (Homo sapiens): relations recorded in MSigDB transcription factor motif sets

LGALS8 has its expression controlled by IRF1; IRF8.